# negative regulation of glycoprotein metabolic process

Organism: Homo sapiens
Source: Gene Ontology annotations
Aspect: biological process
Evidence codes: IDA direct assay

Any process that stops, prevents or reduces the frequency, rate or extent of glycoprotein metabolic process.

Genes annotated directly (2):
- APCS (amyloid P component, serum): involved in, IDA PMID:23544079
- PTX3 (pentraxin 3): involved in, IDA PMID:23544079

Further genes annotated to more specific terms (30):
- ABCA7 (ATP binding cassette subfamily A member 7)
- ACOT8 (acyl-CoA thioesterase 8)
- ADAM10 (ADAM metallopeptidase domain 10)
- AGO2 (argonaute RISC catalytic component 2)
- BACE2 (beta-secretase 2)
- CST3 (cystatin C)
- FAM20B (FAM20B glycosaminoglycan xylosylkinase)
- GDPD5 (glycerophosphodiester phosphodiesterase domain containing 5)
- HBEGF (heparin binding EGF like growth factor)
- ITM2A (integral membrane protein 2A)
- ITM2B (integral membrane protein 2B)
- ITM2C (integral membrane protein 2C)
- JAK3 (Janus kinase 3)
- MESD (mesoderm development LRP chaperone)
- MEST (mesoderm specific transcript)
- MGAT4D (MGAT4 family member D)
- MIR101-1 (microRNA 101-1)
- MIR106A (microRNA 106a)
- MIR144 (microRNA 144)
- MIR147A (microRNA 147a)
- MIR153-1 (microRNA 153-1)
- MIR17 (microRNA 17)
- MIR20A (microRNA 20a)
- MIR298 (microRNA 298)
- MIR31 (microRNA 31)
- MIR323A (microRNA 323a)
- MIR455 (microRNA 455)
- MIR520C (microRNA 520c)
- MIR644A (microRNA 644a)
- SLC2A10 (solute carrier family 2 member 10)

Identifier: GO:1903019
Synonyms: down regulation of glycoprotein metabolic process; down regulation of glycoprotein metabolism; down-regulation of glycoprotein metabolic process; down-regulation of glycoprotein metabolism; downregulation of glycoprotein metabolic process; downregulation of glycoprotein metabolism
Parent terms: is a negative regulation of protein metabolic process; is a regulation of glycoprotein metabolic process
Regulates: negatively regulates glycoprotein metabolic process
Child terms with annotated genes: negative regulation of glycoprotein biosynthetic process (29); negative regulation by host of viral glycoprotein metabolic process (2); negative regulation of elastin catabolic process (1)
